microphthalmia
Homo sapiens, Rat Genome Database disease ontology annotations

An eye disease where one or both eyeballs are abnormally small.

Identifier: DOID:10629
Synonyms: anophthalmia/microphthalmia; microphthalmos
Parent terms: is a eye disease; is a Eye Abnormalities
Child terms with annotated genes: nanophthalmos (5); optic disc anomalies with retinal and/or macular dystrophy (1); syndromic microphthalmia (29); isolated microphthalmia (19); frontonasal dysplasia 3 (1); cataract 40 (1); chondrodysplasia with platyspondyly, distinctive brachydactyly, hydrocephaly, and microphthalmia (1); COLOBOMA, OSTEOPETROSIS, MICROPHTHALMIA, MACROCEPHALY, ALBINISM, AND DEAFNESS (1); Microcornea, Myopic Chorioretinal Atrophy, and Telecanthus (1); Microphthalmia, Cataracts, and Iris Abnormalities (2); Hittner Hirsch Kreh Syndrome (3); Oculodentodigital Dysplasia, Autosomal Recessive (2); Microphthalmia and Mental Deficiency (2); HEART AND BRAIN MALFORMATION SYNDROME (1); Arhinia, Choanal Atresia, and Microphthalmia (1); Holoprosencephaly 10 (2)
Evidence codes: EXP inferred from experiment; IAGP association of genotype and phenotype; IMP mutant phenotype; ISO sequence orthology; ISS sequence or structural similarity

Genes annotated directly (63):
- ACTA1 (actin alpha 1, skeletal muscle): IAGP from ClinVar PMID:25741868
- ARHGAP35 (Rho GTPase activating protein 35): IAGP from ClinVar PMID:25741868
- C2CD3 (C2 domain containing 3 centriole elongation regulator): IAGP from ClinVar PMID:25741868
- CBS (cystathionine beta-synthase): IAGP from ClinVar PMID:10338090
- CC2D2A (coiled-coil and C2 domain containing 2A): IAGP from ClinVar PMID:16199547
- CHD7 (chromodomain helicase DNA binding protein 7): IAGP from ClinVar; IAGP from ClinVar PMID:25741868
- CRYBA1 (crystallin beta A1): ISO PMID:15721615
- CTDP1 (CTD phosphatase 1): IAGP from ClinVar PMID:14517542; IAGP from ClinVar PMID:25741868
- CTNNB1 (catenin beta 1): IAGP from ClinVar PMID:25741868
- CYP1B1 (cytochrome P450 family 1 subfamily B member 1): IAGP from ClinVar PMID:10655546; IAGP from ClinVar PMID:11558822; IAGP from ClinVar PMID:17591938
- DYRK1A (dual specificity tyrosine phosphorylation regulated kinase 1A): IAGP from ClinVar PMID:25167861
- EFNB1 (ephrin B1): IAGP from ClinVar PMID:25741868
- EP300 (EP300 lysine acetyltransferase): IAGP from ClinVar PMID:25741868
- ERCC6 (ERCC excision repair 6, chromatin remodeling factor): EXP from CTD PMID:10739753
- FANCD2 (FA complementation group D2): ISO PMID:12893777
- FGD1 (FYVE, RhoGEF and PH domain containing 1): IAGP from ClinVar PMID:11093277
- FGF8 (fibroblast growth factor 8): EXP from CTD PMID:32472575
- FLNA (filamin A): IAGP from ClinVar PMID:25741868
- GCLC (glutamate-cysteine ligase catalytic subunit): EXP from CTD PMID:35123994
- GJA1 (gap junction protein alpha 1): IAGP from ClinVar PMID:25741868
- GJA8 (gap junction protein alpha 8): IAGP from ClinVar PMID:23832966; IAGP from ClinVar PMID:25741868; ISO PMID:18470322
- GLI3 (GLI family zinc finger 3): IAGP from ClinVar PMID:25741868
- HCCS (holocytochrome c synthase): IAGP PMID:17033964; ISS from MouseDO
- HMX1 (H6 family homeobox 1): EXP from CTD PMID:19379485
- IL1RAPL1 (interleukin 1 receptor accessory protein like 1): IAGP from ClinVar PMID:25741868
- KIF11 (kinesin family member 11): IAGP from ClinVar; IAGP from ClinVar PMID:25741868
- KIF1A (kinesin family member 1A): IAGP from ClinVar PMID:25741868
- KMT2A (lysine methyltransferase 2A): IAGP from ClinVar PMID:25741868
- KRAS (KRas proto-oncogene, GTPase): IAGP from ClinVar PMID:25741868
- LRP5 (LDL receptor related protein 5): IAGP PMID:28111184
- MAGEL2 (MAGE family member L2): IAGP from ClinVar PMID:25473036
- MAU2 (MAU2 sister chromatid cohesion factor): IAGP from ClinVar PMID:25741868
- MFRP (membrane frizzled-related protein): IAGP PMID:23742260
- MIP (major intrinsic protein of lens fiber): IAGP from ClinVar PMID:25741868
- NAA10 (N-alpha-acetyltransferase 10, NatA catalytic subunit): IAGP from ClinVar PMID:25741868
- NHS (NHS actin remodeling regulator): IAGP from ClinVar PMID:14564667
- NOTCH1 (notch receptor 1): IAGP from ClinVar PMID:25741868
- OCRL (OCRL inositol polyphosphate-5-phosphatase): IAGP from ClinVar PMID:21031565
- OGT (O-linked N-acetylglucosamine (GlcNAc) transferase): IAGP from ClinVar PMID:25741868
- OTX2 (orthodenticle homeobox 2): IAGP from ClinVar PMID:15846561; IAGP from ClinVar PMID:22715480; IAGP from ClinVar PMID:28492532
- PAX6 (paired box 6): IAGP from ClinVar; IAGP from ClinVar PMID:16407227; IAGP from ClinVar PMID:28492532; 2 more
- PCLO (piccolo presynaptic cytomatrix protein): IAGP from ClinVar PMID:25741868
- PEX6 (peroxisomal biogenesis factor 6): IAGP from ClinVar PMID:15542397
- PITX3 (paired like homeodomain 3): EXP from CTD PMID:16565358; ISO PMID:25347445
- PPP2R1A (protein phosphatase 2 scaffold subunit Aalpha): IAGP from ClinVar PMID:25741868
- PRR12 (proline rich 12): IAGP from ClinVar PMID:25741868
- PRSS56 (serine protease 56): EXP from CTD PMID:21532570
- PTCH1 (patched 1): IAGP from ClinVar PMID:25637381
- PTEN (phosphatase and tensin homolog): IAGP from ClinVar PMID:25741868
- RAB3GAP2 (RAB3 GTPase activating non-catalytic protein subunit 2): IAGP from ClinVar PMID:25741868
- RARB (retinoic acid receptor beta): IAGP from ClinVar PMID:25741868
- RBP4 (retinol binding protein 4): IAGP from ClinVar PMID:25741868
- SHH (sonic hedgehog signaling molecule): EXP from CTD PMID:31690747
- SMOC1 (SPARC related modular calcium binding 1): IAGP from ClinVar PMID:21194678
- SOX6 (SRY-box transcription factor 6): IAGP from ClinVar PMID:25741868
- STAU2 (staufen double-stranded RNA binding protein 2): ISO PMID:22940085
- STRA6 (signaling receptor and transporter of retinol STRA6): EXP from CTD PMID:18316031; IAGP from ClinVar PMID:25741868
- TFAP2A (transcription factor AP-2 alpha): IAGP from ClinVar PMID:25741868
- TMEM208 (transmembrane protein 208): IAGP from ClinVar PMID:25741868
- TP63 (tumor protein p63): IAGP from ClinVar PMID:10535733
- UBE3B (ubiquitin protein ligase E3B): IAGP from ClinVar PMID:23687348; IAGP from ClinVar PMID:25741868
- VAX1 (ventral anterior homeobox 1): IAGP from ClinVar PMID:25741868
- VSX2 (visual system homeobox 2): IAGP from ClinVar; IAGP from ClinVar PMID:10932181; IAGP from ClinVar PMID:15257456; 4 more

Genes annotated directly: IAGP from ClinVar (8):
SHOC2, HHAT, TBCE, BCOR, RAB3GAP1, GDF3, KMT2D, SCN4A

Genes annotated directly: ISS from MouseDO (4):
- ARHGAP6 (Rho GTPase activating protein 6)
- MID1 (midline 1)
- RALBP1 (ralA binding protein 1)
- TRPM3 (transient receptor potential cation channel subfamily M member 3)

Further genes annotated to more specific terms (41):
- ABCB6 (ATP binding cassette subfamily B member 6 (LAN blood group))
- ADAMTS18 (ADAM metallopeptidase with thrombospondin type 1 motif 18)
- ALDH1A3 (aldehyde dehydrogenase 1 family member A3)
- ALX1 (ALX homeobox 1)
- ARHGEF12 (Rho guanine nucleotide exchange factor 12)
- BMP4 (bone morphogenetic protein 4)
- C12orf57 (chromosome 12 open reading frame 57)
- C1QTNF5 (C1q and TNF related 5)
- COL11A2 (collagen type XI alpha 2 chain)
- COX7B (cytochrome c oxidase subunit 7B)
- DISP1 (dispatched RND transporter family member 1)
- ELP4 (elongator acetyltransferase complex subunit 4)
- FAT1 (FAT atypical cadherin 1)
- FUS (FUS DNA/RNA binding protein)
- FZD5 (frizzled class receptor 5)
- GDF6 (growth differentiation factor 6)
- GLI2 (GLI family zinc finger 2)
- HDAC6 (histone deacetylase 6)
- HMGB3 (high mobility group box 3)
- MAB21L2 (mab-21 like 2)
- MED13L (mediator complex subunit 13L)
- MITF (melanocyte inducing transcription factor)
- MYRF (myelin regulatory factor)
- NDUFB11 (NADH:ubiquinone oxidoreductase subunit B11)
- NHEJ1 (non-homologous end joining factor 1)
- NR6A1 (nuclear receptor subfamily 6 group A member 1)
- PORCN (porcupine O-acyltransferase)
- PUF60 (poly(U) binding splicing factor 60)
- RAX (retina and anterior neural fold homeobox)
- SEMA3E (semaphorin 3E)
- SIX6 (SIX homeobox 6)
- SMAD4 (SMAD family member 4)
- SMARCA4 (SWI/SNF related BAF chromatin remodeling complex subunit ATPase 4)
- SMCHD1 (structural maintenance of chromosomes flexible hinge domain containing 1)
- SMG9 (SMG9 nonsense mediated mRNA decay factor)
- SOX2 (SRY-box transcription factor 2)
- TENM3 (teneurin transmembrane protein 3)
- TLK2 (tousled like kinase 2)
- TMEM98 (transmembrane protein 98)
- VRK1 (VRK serine/threonine kinase 1)
- WNT7B (Wnt family member 7B)
